Organism: Homo sapiens
Source: TransmiR v3, literature

Repressed microRNAs (6):
- hsa-let-7c: feedback loop; PMID 23298838
- hsa-mir-125b: PMID 26655851
- hsa-mir-222: PMID 26655851
- hsa-mir-101: PMID 26655851
- hsa-mir-21: feedback loop; PMID 22634616
- hsa-mir-223: PMID 26655851

Transcription factor: PRDM1 (PR/SET domain 1)
